positive regulation of pri-miRNA transcription by RNA polymerase II
Homo sapiens, miEAA, miRPathDB GO Biological process mature

microRNAs (23):
hsa-miR-138-5p hsa-miR-1207-5p hsa-miR-101-3p hsa-miR-17-5p hsa-miR-18a-5p hsa-miR-106a-5p hsa-miR-125b-1-3p hsa-miR-21-5p hsa-miR-145-5p hsa-miR-422a hsa-miR-93-5p hsa-miR-199a-5p hsa-miR-5587-3p hsa-miR-29b-1-5p hsa-miR-223-3p hsa-miR-200a-3p hsa-miR-5003-5p hsa-miR-148a-3p hsa-miR-139-5p hsa-miR-503-3p hsa-miR-29b-3p hsa-miR-143-3p hsa-miR-155-5p
